Disease: autosomal dominant nonsyndromic deafness 11
Species: Homo sapiens
Database: Rat Genome Database disease ontology annotations
Description: An autosomal dominant nonsyndromic deafness that is characterized by postlingual onset in the first decade of life with a flat or gently downsloping audioprofiles and has material basis in mutation in the MYO7A gene on chromosome 11q13.
Identifier: DOID:0110543
Synonyms: autosomal dominant deafness 11; autosomal dominant nonsyndromic hearing loss 11; DFNA11
Parent terms: is a autosomal dominant nonsyndromic deafness
Evidence codes: EXP inferred from experiment; IAGP association of genotype and phenotype

Genes annotated directly (1):
- MYO7A (myosin VIIA): EXP from CTD; IAGP from ClinVar; IAGP from OMIM; 36 more
